# lymphoblastoid

Organism: Homo sapiens
Source: Harmonizome dataset GeneRIF Biological Term Annotations
Set type: biological term
Association: gene-biological term associations from literature-supported statements describing functions of genes
Measurement: association by literature curation

Genes (62):
- ATF2 (activating transcription factor 2)
- CALM1 (calmodulin 1)
- TGFBR1 (transforming growth factor beta receptor 1)
- PDSS2 (decaprenyl diphosphate synthase subunit 2)
- ZNF521 (zinc finger protein 521)
- NR3C1 (nuclear receptor subfamily 3 group C member 1)
- CYBA (cytochrome b-245 alpha chain)
- HLA-B (major histocompatibility complex, class I, B)
- RB1CC1 (RB1 inducible coiled-coil 1)
- TP53 (tumor protein p53)
- DAPK1 (death associated protein kinase 1)
- AUTS2 (activator of transcription and developmental regulator AUTS2)
- HPRT1 (hypoxanthine phosphoribosyltransferase 1)
- HLA-DRB4 (major histocompatibility complex, class II, DR beta 4)
- CASP8 (caspase 8)
- BDNF (brain derived neurotrophic factor)
- PKD1 (polycystin 1, transient receptor potential channel interacting)
- GHR (growth hormone receptor)
- IGF1 (insulin like growth factor 1)
- TBP (TATA-box binding protein)
- FANCD2 (FA complementation group D2)
- LILRB1 (leukocyte immunoglobulin like receptor B1)
- PTGS2 (prostaglandin-endoperoxide synthase 2)
- DISC1 (DISC1 scaffold protein)
- SNCA (synuclein alpha)
- ESCO2 (establishment of sister chromatid cohesion N-acetyltransferase 2)
- SLC6A4 (solute carrier family 6 member 4)
- PIP4P1 (phosphatidylinositol-4,5-bisphosphate 4-phosphatase 1)
- FAH (fumarylacetoacetate hydrolase)
- TREX1 (three prime repair exonuclease 1)
- LRRK2 (leucine rich repeat kinase 2)
- RYR1 (ryanodine receptor 1)
- PCSK6 (proprotein convertase subtilisin/kexin type 6)
- RBPJ (recombination signal binding protein for immunoglobulin kappa J region)
- CASP9 (caspase 9)
- IL2RG (interleukin 2 receptor subunit gamma)
- LMNA (lamin A/C)
- DYRK1A (dual specificity tyrosine phosphorylation regulated kinase 1A)
- TRG-CCC1-1 (tRNA-Gly (anticodon CCC) 1-1)
- H2AX (H2A.X variant histone)
- CD4 (CD4 molecule)
- ABCB1 (ATP binding cassette subfamily B member 1)
- MAPK14 (mitogen-activated protein kinase 14)
- RNF113A (ring finger protein 113A)
- CCNA2 (cyclin A2)
- MT-TM (mitochondrially encoded tRNA methionine)
- PDLIM5 (PDZ and LIM domain 5)
- BUD23 (BUD23 rRNA methyltransferase and ribosome maturation factor)
- RELA (RELA proto-oncogene, NF-kB subunit)
- DNAJB1 (DnaJ heat shock protein family (Hsp40) member B1)
- EMD (emerin)
- VEGFA (vascular endothelial growth factor A)
- FH (fumarate hydratase)
- TRIM37 (tripartite motif containing 37)
- ADM (adrenomedullin)
- ATM (ATM serine/threonine kinase)
- MSRB1 (methionine sulfoxide reductase B1)
- CD63 (CD63 molecule)
- BRCA2 (BRCA2 DNA repair associated)
- HIF1A (hypoxia inducible factor 1 subunit alpha)
- OGG1 (8-oxoguanine DNA glycosylase)
- BRCA1 (BRCA1 DNA repair associated)
